focal ventral hair loss
Mus musculus, Mouse Genome Informatics, Mammalian Phenotype annotations of single-gene genotypes

focal hair loss on the ventral area of a rodent resulting in ventral skin visible in a patch where hair loss occurs

Identifier: MP:0010203
Synonyms: ventral skin visible
Parent terms: is a focal hair loss

Genes whose perturbation gives this phenotype (2):
- iec: iec/iec
- Mut1756: Mut1756/Mut1756<+>
